Organism: Saccharomyces cerevisiae S288C
Source: Saccharomyces Genome Database phenotype annotations

Genes whose perturbation gives this phenotype (1):
- MET7 (tetrahydrofolate synthase): null, classical genetics, 40% reduction in dGTP levels PMID:31647103

Phenotype: chemical compound accumulation: decreased (dGTP)
Parent terms: is a chemical compound accumulation: decreased
